histone H4K8 acetyltransferase activity
Mus musculus, Gene Ontology annotations

Catalysis of the reaction: acetyl-CoA + histone H4 L-lysine (position 8) = CoA + histone H4 N6-acetyl-L-lysine (position 8).

Identifier: GO:0043996
Synonyms: histone acetylase activity (H4-K8 specific); histone acetyltransferase activity (H4-K8 specific); histone lysine N-acetyltransferase activity (H4-K8 specific)
Parent terms: is a histone H4 acetyltransferase activity
Aspect: molecular function
Evidence codes: IEA electronic annotation; ISO sequence orthology; ISS sequence or structural similarity

Genes annotated directly (11):
- Brd1 (bromodomain containing 1): contributes to, IEA; ISO
- Brpf1 (bromodomain and PHD finger containing, 1): contributes to, ISO
- Brpf3 (bromodomain and PHD finger containing, 3): contributes to, IEA; ISO
- Ing3 (inhibitor of growth family, member 3): enables, IEA
- Ing4 (inhibitor of growth family, member 4): contributes to, ISS; IEA; ISO
- Jade1 (jade family PHD finger 1): contributes to, ISS; IEA; ISO
- Jade2 (jade family PHD finger 2): enables, ISS; ISO
- Kat6a (K(lysine) acetyltransferase 6A): enables, ISO
- Kat7 (K(lysine) acetyltransferase 7): enables, ISS; IEA; ISO
- Kat8 (K(lysine) acetyltransferase 8): contributes to, ISS; IEA; ISO | enables, ISS; ISO
- Meaf6 (MYST/Esa1-associated factor 6): contributes to, ISS; IEA; ISO
